Organism: Dictyostelium discoideum
Source: Gene Ontology annotations
Aspect: molecular function
Evidence codes: IBA biological aspect of ancestor

Genes annotated directly: enables, IBA (4):
- ybl1 (DNA polymerase epsilon p17 subunit 3)
- DDB_G0283687 (RNA recognition motif-containing protein RRM)
- trfA (hypothetical protein)
- pwp1 (WD40 repeat-containing protein)

Further genes annotated to more specific terms (1):
- H1 (calmodulin-binding protein)

GO term: chromatin DNA binding
Binding to DNA that is assembled into chromatin.
Identifier: GO:0031490
Parent terms: is a DNA binding; is a chromatin binding
Child terms with annotated genes: nucleosomal DNA binding (1)
